# Vasculitis

Organism: Homo sapiens
Source: Enrichr library Jensen DISEASES
Set type: genes associated with a disease
Resource: http://diseases.jensenlab.org/

Genes (58):
- IL1B (interleukin 1 beta)
- SELP (selectin P)
- DYNLT1 (dynein light chain Tctex-type 1)
- SELE (selectin E)
- VWF (von Willebrand factor)
- ITPKC (inositol-trisphosphate 3-kinase C)
- IL17A (interleukin 17A)
- TLR4 (toll like receptor 4)
- IFNG (interferon gamma)
- CD40LG (CD40 ligand)
- PRTN3 (proteinase 3)
- MPO (myeloperoxidase)
- SMUG1 (single-strand-selective monofunctional uracil-DNA glycosylase 1)
- TNFRSF1B (TNF receptor superfamily member 1B)
- LYZ (lysozyme)
- CDK9 (cyclin dependent kinase 9)
- THBD (thrombomodulin)
- TNFSF13B (TNF superfamily member 13b)
- IFNA1 (interferon alpha 1)
- SERPINC1 (serpin family C member 1)
- CD4 (CD4 molecule)
- CCL2 (C-C motif chemokine ligand 2)
- TNFRSF10A (TNF receptor superfamily member 10a)
- CTLA4 (cytotoxic T-lymphocyte associated protein 4)
- IL5 (interleukin 5)
- RBP3 (retinol binding protein 3)
- F2 (coagulation factor II, thrombin)
- FOXP3 (forkhead box P3)
- IL1RN (interleukin 1 receptor antagonist)
- VCAM1 (vascular cell adhesion molecule 1)
- ABRA (actin binding Rho activating protein)
- APOH (apolipoprotein H)
- CXCL8 (C-X-C motif chemokine ligand 8)
- STAT4 (signal transducer and activator of transcription 4)
- FCGR2A (Fc gamma receptor IIa)
- FCGR3A (Fc gamma receptor IIIa)
- MRAP (melanocortin 2 receptor accessory protein)
- CD8A (CD8 subunit alpha)
- SLC26A5 (solute carrier family 26 member 5)
- IL6 (interleukin 6)
- CDSN (corneodesmosin)
- CTSG (cathepsin G)
- ICAM1 (intercellular adhesion molecule 1)
- SRSF6 (serine and arginine rich splicing factor 6)
- F3 (coagulation factor III, tissue factor)
- CA8 (carbonic anhydrase 8 (inactive))
- SSB (small RNA binding exonuclease protection factor La)
- TRIM21 (tripartite motif containing 21)
- CD68 (CD68 molecule)
- CRP (C-reactive protein)
- LAMP2 (lysosome associated membrane protein 2)
- ACE (angiotensin I converting enzyme)
- BPI (bactericidal permeability increasing protein)
- TNF (tumor necrosis factor)
- CD79A (CD79a molecule)
- ALB (albumin)
- HLA-DRB1 (major histocompatibility complex, class II, DR beta 1)
- MEFV (MEFV innate immunity regulator, pyrin)
